microRNA set: UUGGGGA
Species: Homo sapiens
Database: miEAA, miRBase Seed family mature

microRNAs (1):
- hsa-miR-450a-2-3p
